Organism: Homo sapiens
Source: ChEA3 tissue library, lymphatic
Content: genes co-expressed with the factor in samples of this tissue

Co-expressed genes (300):
RP11-311D14.1, RP11-249L21.4, SOX1, ZNF859P, AC004022.8, CEACAMP11, SALL3, GRXCR1, ATOH1, REXO1L6P, RP11-272P10.3, RP11-447H19.2, YPEL5P3, UNCX, VN1R69P, AKIRIN1P1, CUL4AP1, SOD2P1, FAM166AP2, SAGE2P, C2orf69P3, RP11-321E2.7, UBE2V1P11, NEUROD4, LUZP4,
DYNLL1P1, OR4C13, RP11-551G24.3, RP11-321E2.9, AC136352.2, CTC-575C13.4, CRIPTOP2, RP11-321E2.8, MTND1P35, AL357140.1, ZNF536, MTND5P8, RP3-481A17.1, AL356806.3, HMGB1P46, AK4P6, AC104131.1, OR4D9, XPOTP1, C18orf63, USH2A, RP11-552O4.2, SHC1P1, CCER2, ADAM24P,
AC092568.1, MTCO1P21, SGO1P1, KCNJ18, OSBPL9P2, RP11-568G20.2, RP11-713C19.2, AP000361.2, RP1-203P18.1, RP1-136J15.5, SEZ6L, RP5-837M10.1, RP11-656G20.1, KCTD9P3, VTI1BP4, POU4F2, PAICSP4, GAPDHP24, OR7C1, CICP9, RPL18AP15, CBLL2, RP11-25J3.2, IRX2, RP11-560B16.5,
KCND2, PTTG3P, CLK2P1, PSAPL1, BARHL1, EZH2P1, RP11-65E22.2, CDK5R2, POU1F1, SHISAL2B, RPS3AP39, FAM90A17, CELF3, RAC1P4, SPMAP2, AC009948.7, SNRPD2P1, ZNF479, RAX, MTND3P22, TFAP2B, SLC31A1P1, CTC-441N14.4, RP6-159A1.2, RP11-234A1.1,
KCNMB3P1, SKA2P1, RP11-666O2.4, RP4-792G4.3, BCRP7, ACTL6B, DNAJB3P, KRT18P20, PRDX1P1, BRAFP1, RP11-211A18.2, HNRNPH1P3, THAP12P1, RBFOX1, ELOA3BP, FDPSP2, RP11-160C18.2, AC016734.2, ESRRG, SLITRK1, RP11-301G23.1, DUX4L32, RP11-697H10.1, SPATA46, MTCO3P43,
RP11-20I20.1, LRTM2, PCDH8, SINHCAFP2, TCP10L3, TMEM25, YWHAEP5, AC005477.1, RP13-638C3.6, ISL1, MSI1, RP4-614C10.1, CEACAMP10, NACA2, ASIC4, RP13-492C18.2, POLR3DP1, HEPACAM2, PCDHB18P, CHCHD2P6, PKIB, RP1-4G17.5, ADAM11, PANX3, YWHAZP4,
SSX9P, RPS3AP34, TPI1P1, TTLL8, EIF4BP2, USH1G, HNRNPCP6, ZIM2, ELAVL3, CHST9, PSG6, INSM1, PCNPP5, CD164L2, KLHL10, RP1-99E18.2, SLC13A1, BCO1, SEMA3E, HMGB1P11, RP1-179P9.3, SYT8, KRT36, BEST2, AQP10,
PBOV1, SLC47A2, PCLO, RP11-475E11.9, CNPY1, LDHAL6FP, FCN2, CYCSP48, RP11-101E3.5, LMOD2, SLC8A2, RP11-240E2.2, CYP2D8P, RCOR2, AHCYP4, RPL7P11, TAC3, IGFBPL1, RP11-529F4.1, TMEM253, SPHAR, AC021106.1, ZNF676, CRHR2, RP11-404F10.6,
RPS2P48, MTATP6P26, DPY19L2P1, PHB1P5, CFAP61, NANOGP1, ELAVL4, DBF4P1, MC2R, ATRNL1, FEM1A, YBX1P1, SPDYE7P, NRXN1, POU5F1P4, RP11-79L9.2, CHEK2P2, HMGN2P3, STK32A, MSH4, RGS8, GRM8, DPP10, ATP2B3, NPM1P35,
KCNQ2, ZPR1P1, PTPRQ, CNTNAP5, NOTUM, ATF4P3, SERINC4, RP11-886H22.1, C12orf56, YWHAZP2, PSG9, ALLC, RP11-369K16.1, SHC3, NHLH1, AC104057.1, RRM2P3, DPPA4, CCDC187, RP11-488L18.1, KLF2P4, POU3F2, ACRV1, REPS1, DLX4,
SRRM3, ACAN, TMEM215, PSG1, SSXP10, KCNH6, SPATA2P1, HNRNPA1P15, RP11-522B15.6, RP11-360O19.5, KCNH7, HTR1F, ADGRA1, TTL, MYO15A, PDIA2, DACH1, RPH3A, AC234582.1, AC145141.1, PCDHB12, TUBB8, CCNL1, VWC2, UNC79,
NUFIP1P1, SMIM18, TMEM240, RP11-20I23.1, CAVIN4, KCNB2, AC000095.9, ASB11, TUBAP2, RP11-110J1.2, COL22A1, TEKT2, MYT1L, MCOLN3, SPTBN4, CPNE6, PCSK2, HINT3, TRIM45, H4C12, AQP4, ADCYAP1, CELSR2, CLEC18C, SCML2

Transcription factor: ZMAT4 (zinc finger matrin-type 4)
